GO term: intestinal cholesterol absorption
Species: Macaca mulatta
Database: Gene Ontology annotations
Description: Uptake of cholesterol into the blood by absorption from the small intestine.
Identifier: GO:0030299
Parent terms: is a intestinal lipid absorption; part of lipid digestion
Aspect: biological process
Evidence codes: IBA biological aspect of ancestor; IEA electronic annotation

Genes annotated directly (5):
- CD36 (CD36 molecule): involved in, IEA
- CEL (carboxyl ester lipase): involved in, IEA
- LDLR (low density lipoprotein receptor): involved in, IEA
- NPC1 (NPC intracellular cholesterol transporter 1): involved in, IBA
- NPC1L1 (NPC1 like intracellular cholesterol transporter 1): involved in, IBA
